Organism: Homo sapiens
Source: Harmonizome dataset Pathway Commons Protein-Protein Interactions
Set type: interacting protein
Association: protein-protein associations from low-throughput or high-throughput protein-protein interaction data
Measurement: association by data aggregation

Genes (586):
A2M, ABI1, ABR, ACAP2, ACP2, ACSF2, ADGRE5, ADNP, ADRM1, AGK, ANAPC7, ANKFY1, ANXA6, ANXA9, AP1S1, AP2A1, AP2A2, AP2B1, AP2M1, AP3B1, AP3D1, AP3M1, AP3S1, APMAP, APPL2,
ARAF, ARAP3, ARCN1, ARF4, ARF6, ARFGEF1, ARFGEF2, ARFRP1, ARHGAP1, ARHGAP17, ARHGAP18, ARHGAP36, ARHGAP8, ARHGEF1, ARHGEF10L, ARHGEF2, ARHGEF26, ARL15, ARL2, ARL5A, ARL6IP1, ARL8B, ASAH1, ATG3, ATP1A3,
ATP1B3, ATP2A2, ATP6AP1, ATP6V0C, ATP6V1A, ATP6V1B2, ATP6V1C2, ATP6V1D, ATP6V1E1, ATP6V1H, ATR, BAIAP2, BCAP31, BIN1, BLOC1S1, BLOC1S2, BLOC1S4, BNIP1, BSG, BTD, BTN2A1, CAB39, CALM1, CALR, CALU,
CANX, CASK, CD109, CD276, CD36, CD44, CDC23, CDC42, CDC42BPB, CDC42BPG, CDC42SE2, CDIPT, CDK1, CDK11A, CDK5, CDS2, CHEK1, CHMP6, CHP1, CIB1, CISD2, CKAP5, CLASP2, CLCN7, CLGN,
CLPB, CLPTM1, CLTA, CLU, COG3, COG4, COG5, COL5A1, COLGALT1, COPB1, COPB2, COPE, COPZ1, CPLX1, CRTAP, CSNK1D, CSNK2A2, CTSA, CTSD, CUX1, DBH, DCTN2, DGKQ, DIAPH1, DNASE2,
DNM1L, DOCK1, DOCK5, DOP1B, DPP7, DSG1, DTNBP1, DUSP3, DYNC1I2, DYNC1LI1, DYNC1LI2, DYNLL1, DYNLRB1, ECE1, ECSIT, EGFR, EHD1, EHD4, ELMO3, EMC1, EPB41L2, EPB41L5, EPHB2, ERBB3, ERBIN,
ERGIC1, ERGIC2, ERLIN2, ERO1A, EXOC1, EXOC2, EXOC3, EXOC4, EXOC5, EXOC6, EXOC7, EXOC8, EXPH5, EYS, FBN1, FBXO27, FBXO6, FERMT1, FGD3, FGD4, FIG4, FKBP10, FKBP9, FLII, FNBP1L,
FOLR1, GAA, GADD45GIP1, GALC, GANAB, GAPVD1, GBA1, GBF1, GDI2, GLMP, GM2A, GNA11, GNAQ, GNS, GOLGA7, GOLIM4, GOLPH3, GOLPH3L, GOLT1B, GOPC, GOSR1, GOSR2, GPRC5A, GRTP1, GSK3B,
GTPBP1, GUSB, HAUS1, HAUS3, HAX1, HEXA, HGS, HIP1, HIP1R, HLA-B, HMGCS1, HOOK1, HOOK2, HSPA13, HTT, HYOU1, IGF2R, ILK, IRF9, IST1, ITGA3, ITGA5, ITGAV, ITGB1, ITPK1,
JAK1, KHDRBS1, KIF11, KIF5B, KLC1, KLC2, KLC4, KNTC1, KRT8, L1CAM, LAMA5, LAMC1, LAMP1, LAMP2, LAMTOR3, LANCL1, LEMD3, LGALS3BP, LIN7C, LNPEP, LRBA, LSG1, LYN, M6PR, MAD2L1,
MAN2B1, MAP1S, MAP2K2, MAP2K3, MAP2K4, MAPK1, MAPK13, MAPK14, MAPK3, MAPK8, MAPKAPK2, MARCKS, MCM2, MOB1B, MON2, MOSPD2, MTOR, MVB12A, MVP, MYO6, MYOF, NAAA, NAGLU, NAPA, NAPG,
NCAPG, NCEH1, NCSTN, NEDD1, NEK6, NEK9, NEU1, NF1, NF2, NIBAN2, NKIRAS2, NOMO1, NPC1, NRAS, NRF1, NSF, NUDC, NUP210, OS9, OSBP, OSBPL11, OSBPL3, OSBPL8, OXSR1, P3H1,
P4HA1, P4HTM, PACSIN2, PCTP, PCYOX1, PDCD4, PDS5A, PDS5B, PDZD8, PGAM5, PHGDH, PHLDA2, PHLDA3, PICK1, PIGR, PIGS, PIGT, PIK3R1, PIK3R4, PITPNA, PITPNM1, PLA2G15, PLA2G4A, PLEK2, PLEKHA1,
PLEKHF2, PLIN3, PLOD1, PLOD2, PLOD3, PLXNB2, PMF1, PODXL2, POFUT4, PPM1B, PPP1CA, PPP2R1B, PPP2R2A, PPT1, PRKAA1, PRKAB1, PRKAG1, PRKAR2A, PRKDC, PSAP, PSEN1, PTK2, PTK2B, PTP4A1, PTPN1,
PTPN6, PTPN9, RAB13, RAB18, RAB1A, RAB1B, RAB20, RAB21, RAB25, RAB2A, RAB35, RAB3GAP2, RAB43, RAB5A, RAB5B, RAB7A, RAB8A, RAB9A, RABL2A, RAC1, RALA, RALB, RANBP1, RANGAP1, RAP1A,
RAP1GDS1, RAP2B, RB1, RBX1, RCN2, REPS1, RHEB, RHOA, RHOF, RHOG, RHOT1, RHOT2, RIC8A, RIN1, RINT1, RMND1, ROCK1, RPN1, RPS6KA1, RPS6KA3, RPS6KA4, RPS6KA5, RRAS, RRAS2, RSU1,
RUFY1, SACM1L, SCAMP1, SCAMP2, SCAMP3, SCAMP4, SCARB1, SCARB2, SCFD2, SCYL1, SDF4, SEC22B, SEC31A, SEC61A1, SEC61B, SEC61G, SEL1L, SELENBP1, SEPTIN10, SEPTIN11, SEPTIN2, SEPTIN7, SEPTIN8, SEPTIN9, SERPINA1,
SETD3, SFT2D2, SFXN3, SGK3, SGSH, SH2D3A, SH3BP1, SH3GL2, SH3GLB1, SH3GLB2, SHD, SIAE, SIGMAR1, SKP1, SLC25A1, SLC25A11, SLC25A13, SLC25A22, SLC25A4, SLC25A5, SLC25A6, SLC30A9, SLC3A2, SMAD2, SMAD4,
SMC1A, SMC3, SMC4, SNAP23, SNAP29, SNAPIN, SNF8, SNTB2, SNX1, SNX12, SNX13, SNX14, SNX15, SNX17, SNX2, SNX27, SNX3, SNX4, SNX5, SNX6, SNX7, SNX8, SNX9, SPC25, SPNS1,
SSR1, STAM, STARD7, STAT1, STAT3, STAT5A, STAT5B, STAT6, STEAP3, STK38, STK39, STOM, STOML2, STT3A, STT3B, STX12, STX17, STX18, STX3, STX4, STX5, STX7, STXBP2, STXBP3, SUMF1,
SUN2, SYK, SYNJ2BP, TAGLN2, TAOK1, TAOK3, TAP1, TAP2, TBC1D1, TBC1D10B, TBC1D15, TBC1D17, TBC1D4, TBC1D9B, TELO2, TFRC, TGFBRAP1, TJP2, TLN1, TM9SF1, TMED1, TMX3, TNFAIP8, TNK1, TPBG,
TPP1, TRAPPC3, TRAPPC4, TRAPPC5, TREML2, TRIM28, TSC1, TSG101, TSPEAR, TTC19, TTI1, TUBB, TUBB4A, TUBGCP2, TXLNA, TXNDC15, UBC, UNC93B1, URGCP, USE1, USO1, USP9X, VAC14, VAMP3, VAPA,
VAPB, VASP, VPS11, VPS16, VPS18, VPS25, VPS26A, VPS28, VPS29, VPS33A, VPS33B, VPS35, VPS36, VPS37B, VPS37C, VPS39, VPS45, VPS51, VPS52, VRK1, VTA1, WASH2P, WASHC4, WASHC5, WDFY1,
WDFY3, WLS, XPO1, XPO4, XPO7, XPOT, YIF1A, YKT6, ZFPL1, ZW10, ZWILCH

Gene list: CLN5
ceroid-lipofuscinosis, neuronal 5. This gene is one of eight which have been associated with neuronal ceroid lipofuscinoses (NCL). Also referred to as Batten disease, NCL comprises a class of autosomal recessive, neurodegenerative disorders affecting children. The genes responsible likely encode proteins involved in the degradation of post-translationally modified proteins in lysosomes. The primary defect in NCL disorders is thought to be associated with lysosomal storage function.[provided by RefSeq, Oct 2008] (NCBI Entrez Gene Database, 1203)
Link: http://www.ncbi.nlm.nih.gov/gene/1203
